Disease: Esophageal Neoplasms
Species: Homo sapiens
Database: Rat Genome Database disease ontology annotations
Description: Tumors or cancer of the ESOPHAGUS.
Identifier: DOID:9000117
Synonyms: Esophageal Neoplasm; Esophagus Neoplasm; Esophagus Neoplasms
Parent terms: is a esophageal disease; is a Head and Neck Neoplasms; is a Gastrointestinal Neoplasms
Child terms with annotated genes: esophagus adenocarcinoma (52); esophageal cancer (5766)
Further genes annotated only to more specific terms: 5721
Evidence codes: EXP inferred from experiment; IAGP association of genotype and phenotype; IEP expression pattern; ISO sequence orthology

Genes annotated directly (80):
- XRCC3 (X-ray repair cross complementing 3): EXP from CTD PMID:21347786
- PTGS2 (prostaglandin-endoperoxide synthase 2): EXP from CTD PMID:11059772 | susceptibility, IAGP PMID:16083713
- MIR145 (microRNA 145): EXP from CTD PMID:21248297
- FAS (Fas cell surface death receptor): IEP PMID:9605741
- GNG7 (G protein subunit gamma 7): EXP from CTD PMID:18219292
- ADH7 (alcohol dehydrogenase 7 (class IV), mu or sigma polypeptide): EXP from CTD PMID:18500343
- XIAP (X-linked inhibitor of apoptosis): EXP from CTD PMID:17611394
- CCND1 (cyclin D1): EXP from CTD PMID:12235107
- PRDX1 (peroxiredoxin 1): EXP from CTD PMID:15986332
- MMP14 (matrix metallopeptidase 14): EXP from CTD PMID:21472143
- ZNF667-AS1 (ZNF667 antisense RNA 1): EXP from CTD PMID:29707199
- MIR200C (microRNA 200c): EXP from CTD PMID:21248297
- CASP8 (caspase 8): EXP from CTD PMID:17450141
- ALDH2 (aldehyde dehydrogenase 2 family member): EXP from CTD PMID:8850269
- FGFR2 (fibroblast growth factor receptor 2): EXP from CTD PMID:39919334
- WIF1 (Wnt inhibitory factor 1): EXP from CTD PMID:17384664
- MLH3 (mutL homolog 3): EXP from CTD PMID:16981255
- ACTB (actin beta): EXP from CTD PMID:15986332
- CDKN2A (cyclin dependent kinase inhibitor 2A): EXP from CTD PMID:18410530; ISO PMID:10969811
- CDH13 (cadherin 13): EXP from CTD PMID:18729198
- BCL2 (BCL2 apoptosis regulator): EXP from CTD PMID:21472143
- GHRL (ghrelin and obestatin prepropeptide): EXP from CTD PMID:21472143
- MAP3K3 (mitogen-activated protein kinase kinase kinase 3): EXP from CTD PMID:17068819
- ABL1 (ABL proto-oncogene 1, non-receptor tyrosine kinase): EXP from CTD PMID:21472143
- SLC30A7 (solute carrier family 30 member 7): EXP from CTD PMID:17068819
- GSTT1 (glutathione S-transferase theta 1): susceptibility, IAGP PMID:15526353
- BCL2A1 (BCL2 related protein A1): EXP from CTD PMID:17634542
- CDKN1A (cyclin dependent kinase inhibitor 1A): disease progression, IEP PMID:11903577
- LGALS3 (galectin 3): EXP from CTD PMID:17634542
- MT1G (metallothionein 1G): EXP from CTD PMID:17068819
- SNAI2 (snail family transcriptional repressor 2): EXP from CTD PMID:17068819
- TGM2 (transglutaminase 2): EXP from CTD PMID:17068819
- CYP19A1 (cytochrome P450 family 19 subfamily A member 1): EXP from CTD PMID:21472143
- SFN (stratifin): EXP from CTD PMID:15986332
- ENO1 (enolase 1): EXP from CTD PMID:15986332
- AQP3 (aquaporin 3 (Gill blood group)): EXP from CTD PMID:21401805
- ABCB1 (ATP binding cassette subfamily B member 1): EXP from CTD PMID:21332314
- EGFR (epidermal growth factor receptor): EXP from CTD PMID:21298351
- GAPDH (glyceraldehyde-3-phosphate dehydrogenase): EXP from CTD PMID:15986332
- MIR21 (microRNA 21): EXP from CTD PMID:21248297
- KDR (kinase insert domain receptor): EXP from CTD PMID:21472143
- ADH1B (alcohol dehydrogenase 1B (class I), beta polypeptide): EXP from CTD PMID:18500343
- TP53 (tumor protein p53): EXP from CTD PMID:17634542; ISO from CTD PMID:12706858; ISO PMID:16778087; 1 more
- TUFM (Tu translation elongation factor, mitochondrial): EXP from CTD PMID:15986332
- MYC (MYC proto-oncogene, bHLH transcription factor): treatment, ISO PMID:22844359
- BSG (basigin (Ok blood group)): EXP from CTD PMID:36574092
- RUNX3 (RUNX family transcription factor 3): EXP from CTD PMID:18058463
- TPM4 (tropomyosin 4): EXP from CTD PMID:15986332
- SERPINB3 (serpin family B member 3): EXP from CTD PMID:15986332
- ERBB2 (erb-b2 receptor tyrosine kinase 2): EXP from CTD PMID:22042947
- MIR98 (microRNA 98): EXP from CTD PMID:27270317
- RPRM (reprimo, TP53 dependent G2 arrest mediator homolog): EXP from CTD PMID:17121882
- SMYD2 (SET and MYND domain containing 2): EXP from CTD PMID:25825497
- CSF3 (colony stimulating factor 3): EXP from CTD PMID:7692001
- TRMT11 (tRNA methyltransferase 11): EXP from CTD PMID:30705370
- MARCHF8 (membrane associated ring-CH-type finger 8): EXP from CTD PMID:17068819
- TPM1 (tropomyosin 1): EXP from CTD PMID:15986332
- PRDX2 (peroxiredoxin 2): EXP from CTD PMID:15986332
- CCNH (cyclin H): EXP from CTD PMID:30705370
- NOS2 (nitric oxide synthase 2): EXP from CTD PMID:15264214
- NOS3 (nitric oxide synthase 3): EXP from CTD PMID:21472143
- CRYAB (crystallin alpha B): EXP from CTD PMID:15986332
- PTGS1 (prostaglandin-endoperoxide synthase 1): EXP from CTD PMID:12189197
- TNFRSF10A (TNF receptor superfamily member 10a): EXP from CTD PMID:21472143
- ALOX15 (arachidonate 15-lipoxygenase): EXP from CTD PMID:11406566
- MET (MET proto-oncogene, receptor tyrosine kinase): EXP from CTD PMID:22042947
- NR1I2 (nuclear receptor subfamily 1 group I member 2): EXP from CTD PMID:21977915
- AKAP13 (A-kinase anchoring protein 13): EXP from CTD PMID:17068819
- BAX (BCL2 associated X, apoptosis regulator): EXP from CTD PMID:17634542
- CXCL2 (C-X-C motif chemokine ligand 2): EXP from CTD PMID:21509778
- UCHL1 (ubiquitin C-terminal hydrolase L1): EXP from CTD PMID:15930319
- MACIR (macrophage immunometabolism regulator): EXP from CTD PMID:30705370
- TGFBR2 (transforming growth factor beta receptor 2): EXP from CTD PMID:10789724
- CYP26A1 (cytochrome P450 family 26 subfamily A member 1): EXP from CTD PMID:18059332
- SOD2 (superoxide dismutase 2): EXP from CTD PMID:11053990
- BBC3 (BCL2 binding component 3): EXP from CTD PMID:16481741
- SST (somatostatin): EXP from CTD PMID:17999418
- GRIK2 (glutamate ionotropic receptor kainate type subunit 2): EXP from CTD PMID:30705370
- PHB1 (prohibitin 1): EXP from CTD PMID:15986332
- FASLG (Fas ligand): IEP PMID:9605741

Genes annotated directly: EXP from CTD (4):
DCC LZTS1 RNF6 WWOX
